Organism: Homo sapiens
Source: Harmonizome dataset HMDB Metabolites of Enzymes
Set type: metabolite
Association: protein-metabolite associations by manual literature curation
Measurement: association by literature curation

Genes (34):
- MGLL (monoglyceride lipase)
- PNPLA3 (patatin like domain 3, 1-acylglycerol-3-phosphate O-acyltransferase)
- LIPC (lipase C, hepatic type)
- LPL (lipoprotein lipase)
- LIPF (lipase F, gastric type)
- APOA4 (apolipoprotein A4)
- CETP (cholesteryl ester transfer protein)
- MOGAT2 (monoacylglycerol O-acyltransferase 2)
- CES1 (carboxylesterase 1)
- MTTP (microsomal triglyceride transfer protein)
- APOE (apolipoprotein E)
- CEL (carboxyl ester lipase)
- LIPE (lipase E, hormone sensitive type)
- MOGAT1 (monoacylglycerol O-acyltransferase 1)
- LIPG (lipase G, endothelial type)
- PNLIP (pancreatic lipase)
- LIPA (lipase A, lysosomal acid type)
- PLB1 (phospholipase B1)
- CPT1A (carnitine palmitoyltransferase 1A)
- CPT2 (carnitine palmitoyltransferase 2)
- CPT1B (carnitine palmitoyltransferase 1B)
- PNPLA4 (patatin like domain 4, phospholipase and triacylglycerol lipase)
- MOGAT3 (monoacylglycerol O-acyltransferase 3)
- APOC3 (apolipoprotein C3)
- PNLIPRP1 (pancreatic lipase related protein 1)
- CD36 (CD36 molecule (CD36 blood group))
- SLC27A1 (solute carrier family 27 member 1)
- PNLIPRP2 (pancreatic lipase related protein 2 (gene/pseudogene))
- DGAT2 (diacylglycerol O-acyltransferase 2)
- APOA1 (apolipoprotein A1)
- DGAT1 (diacylglycerol O-acyltransferase 1)
- P4HB (prolyl 4-hydroxylase subunit beta)
- APOB (apolipoprotein B)
- APOA5 (apolipoprotein A5)

Gene list: TG(20:1(11Z)/22:4(7Z,10Z,13Z,16Z)/20:4(8Z,11Z,14Z,17Z))
Link: http://www.hmdb.ca/metabolites/HMDB50713
